negative regulation of blood circulation
Macaca mulatta, Gene Ontology annotations

Any process that stops, prevents or reduces the frequency, rate or extent of blood circulation.

Identifier: GO:1903523
Synonyms: down regulation of blood circulation; down-regulation of blood circulation; downregulation of blood circulation
Parent terms: is a negative regulation of multicellular organismal process; is a regulation of blood circulation
Regulates: negatively regulates blood circulation
Child terms with annotated genes: negative regulation of heart contraction (7)
Aspect: biological process
Evidence codes: IEA electronic annotation

Genes annotated directly (1):
- AGER (advanced glycosylation end-product specific receptor): involved in, IEA

Further genes annotated to more specific terms (7):
- SRI (sorcin)
- ADRB3 (adrenoceptor beta 3)
- GJD3 (gap junction protein delta 3)
- FKBP1B (FKBP prolyl isomerase 1B)
- ZC3H12A (zinc finger CCCH-type containing 12A)
- GRK2 (G protein-coupled receptor kinase 2)
- RNLS (renalase, FAD dependent amine oxidase)
